Organism: Canis lupus familiaris
Source: Gene Ontology annotations
Aspect: molecular function
Further genes annotated only to more specific terms: 938
Evidence codes: IBA biological aspect of ancestor; IEA electronic annotation

Genes annotated directly (1):
- INCENP (inner centromere protein): enables, IBA; IEA

Genes annotated directly: enables, IEA (11):
CFLAR, APP, HMGA1, ITGB6, ATP6AP1, BAG6, CAPRIN1, CA9, PRNP, SKP1, NEK7

GO term: molecular function activator activity
A molecular function regulator that activates or increases the activity of its target via non-covalent binding that does not result in covalent modification to the target.
Identifier: GO:0140677
Parent terms: is a molecular function regulator activity
Child terms with annotated genes: actin severing activator activity (1); ATPase activator activity (21); enzyme activator activity (478); signaling receptor activator activity (452); transcription regulator activator activity (11); transporter activator activity (12)
